Organism: Mus musculus
Source: RegNetwork

Targets (237):
2310057M21Rik, 2510009E07Rik, 4930550C14Rik, Abcc3, Abcf2, Acaa2, Accsl, Actr3, Acyp2, Add3, Adrb2, Agbl4, Ahr, Akap11, Akip1, Amigo1, Amotl1, Anapc5, Ankrd46, Anln, Arhgef10l, Arl15, Arnt, Arpp21, Ash1l,
Bbs9, Bcan, Bcl3, Bod1l, Bpifa1, Brk1, Brsk1, Caml, Carf, Cbx5, Ccdc30, Ccn5, Cdkn2c, Cds2, Chst1, Cngb1, Cnot1, Cnot6l, Cntn4, Col24a1, Coprs, Coq10a, Cpn1, Cr1l, Cracd,
Creb1, Cyld, Cyp4f14, Cytip, Dapp1, Ddias, Dedd, Depdc5, Dixdc1, Dnaja3, Dntt, Dop1a, Dph6, Dpy30, Dus2, Edn1, Efcab5, Eif1, Emc3, Enpp5, Erc1, Fam135a, Fasl, Fbxl18, Ffar2,
Foxi1, Fryl, Fxr2, Fzd3, Gdap1l1, Gdi1, Gjb6, Gm13629, Gpatch8, Gpsm3, Gucy2c, Gzma, Hacd3, Hax1, Hdac2, Hey1, Hnrnpd, Hp1bp3, Hsd3b4, Ido2, Ift81, Igfbp3, Igsf5, Ilf3, Inpp4a,
Irak1, Irak2, Irf2bp2, Irx3, Itga7, Itgax, Itsn1, Kdr, Khdrbs3, Kif3b, Klk10, Klra2, Laptm4a, Lingo2, Lsm11, Ltf, Lypd3, Mag, Magee1, Magi1, Man1a2, Mapkapk3, Mapre1, Marf1, Mark2,
Mcm3ap, Mcts1, Mecp2, Med14, Mesp1, Mfrp, Mpzl3, Mras, Mtap, Myo9b, Nags, Nf2, Npas2, Ntaq1, Ntng1, Nxph1, Osbp2, Osbpl11, Otud7b, Parp9, Pcgf5, Pcp4l1, Pdlim3, Pds5b, Phox2b,
Pitpnc1, Pla2g2d, Plpp2, Polr2h, Ppp1cc, Ppp1r14c, Pramel26, Prim2, Prkcd, Prom1, Prss23, Prxl2a, Psmd4, Ptbp2, Ptprk, Ptrh1, Qser1, Raly, Rbm12, Rbpj, Rnf215, Rpl37a, Rps27l, Rptn, Ryr2,
Scarb2, Sec23b, Secisbp2l, Senp7, Septin11, Sh2d2a, Sigirr, Skap2, Slc17a1, Slc24a2, Slc30a5, Slc31a2, Slc8a1, Smarcd1, Smim3, Snhg16, Sparcl1, Spmip6, Srgap1, St6galnac3, Stim2, Strap, Tada1, Tada2a, Taok2,
Tdrd7, Thra, Timd4, Timmdc1, Tmem134, Tmem74b, Tnrc6b, Tomm40l, Top2b, Tppp3, Tsc22d1, Tshz1, Tyro3, Uba7, Ugdh, Uimc1, Usp28, Usp3, Vapb, Vps72, Vps8, Wac, Wasf1, Wipf1, Wtap,
Xkr9, Xpr1, Ylpm1, Zbtb20, Zcchc18, Zfand6, Zfp410, Zfp600, Zfp704, Zfx, Zmat3, Zswim8

Regulator: mmu-miR-717 (microRNA 717)
